GO term: L-alanine:2-oxoglutarate transaminase activity
Species: Gallus gallus
Database: Gene Ontology annotations
Description: Catalysis of the reaction: L-alanine + 2-oxoglutarate = pyruvate + L-glutamate.
Identifier: GO:0004021
Synonyms: L-alanine:2-oxoglutarate aminotransferase activity
Parent terms: is a L-alanine:oxo-acid transaminase activity
Aspect: molecular function
Evidence codes: IEA electronic annotation

Genes annotated directly (1):
- GPT2 (glutamic--pyruvic transaminase 2): enables, IEA
